Organism: Mus musculus
Source: miEAA, NPInter mature

microRNAs (4):
mmu-miR-204-5p, mmu-miR-211-5p, mmu-miR-325-3p, mmu-miR-7670-3p

microRNA set: Gmpr
